GO term: 3-isopropylmalate dehydratase complex
Species: Candida tropicalis MYA-3404
Database: Gene Ontology annotations
Description: A heterodimeric enzyme complex composed of subunits leuC and leuD. Catalyzes the isomerization between 2-isopropylmalate and 3-isopropylmalate, via the formation of 2-isopropylmaleate.
Identifier: GO:0009316
Synonyms: isopropylmalate isomerase complex
Parent terms: is a catalytic complex; part of cytosol
Aspect: cellular component
Evidence codes: IEA electronic annotation

Genes annotated directly (1):
- LEU1 (3-isopropylmalate dehydratase): part of, IEA
